GO term: dihydrolipoyllysine-residue succinyltransferase activity
Species: Xenopus tropicalis
Database: Gene Ontology annotations
Description: Catalysis of the reaction: N(6)-[(R)-dihydrolipoyl]-L-lysyl-[2-oxoglutarate dehydrogenase complex component E2] + succinyl-CoA = N(6)-[(R)-S(8)-succinyldihydrolipoyl]-L-lysyl-[2-oxoglutarate dehydrogenase complex component E2] + CoA.
Identifier: GO:0004149
Synonyms: dihydrolipoamide S-succinyltransferase activity
Parent terms: is a S-succinyltransferase activity; is a catalytic activity, acting on a protein
Aspect: molecular function
Evidence codes: IBA biological aspect of ancestor; IEA electronic annotation

Genes annotated directly (1):
- dlst (dihydrolipoamide S-succinyltransferase (E2 component of 2-oxo-glutarate complex)): enables, IEA; IBA
